Organism: Rattus norvegicus
Source: Rat Genome Database disease ontology annotations
Evidence codes: ISO sequence orthology

Genes annotated directly (1):
- Insr (insulin receptor): ISO from OMIM; ISO from ClinVar PMID:10933564

Disease: PINEAL HYPERPLASIA, INSULIN-RESISTANT DIABETES MELLITUS, AND SOMATIC ABNORMALITIES
Identifier: DOID:9001863
Synonyms: MENDENHALL SYNDROME; PINEAL HYPERPLASIA AND DIABETES MELLITUS SYNDROME; RABSON-MENDENHALL SYNDROME
Parent terms: is a Hyperplasia; is a diabetes mellitus
